# GO0003847 1 alkyl 2 acetylglycerophosphocholine esterase activity

Organism: Homo sapiens
Source: miEAA, miRWalk GO mature

microRNAs (9):
hsa-miR-615-3p hsa-miR-335-5p hsa-miR-23a-3p hsa-miR-1-3p hsa-let-7b-5p hsa-miR-16-5p hsa-miR-124-3p hsa-miR-375-3p hsa-miR-30a-5p
